# negative regulation of heart rate

Organism: Xenopus tropicalis
Source: Gene Ontology annotations
Aspect: biological process
Evidence codes: IBA biological aspect of ancestor

Any process that stops, prevents or reduces the frequency or rate of heart contraction.

Genes annotated directly (1):
- pln (phospholamban): involved in, IBA

Identifier: GO:0010459
Parent terms: is a regulation of heart rate; is a negative regulation of heart contraction
